Organism: Homo sapiens
Source: miEAA, miRPathDB WikiPathways mature

microRNAs (52):
- hsa-miR-100-5p
- hsa-miR-105-5p
- hsa-miR-106a-5p
- hsa-miR-107
- hsa-miR-125a-5p
- hsa-miR-125b-5p
- hsa-miR-126-3p
- hsa-miR-132-3p
- hsa-miR-133b
- hsa-miR-135a-5p
- hsa-miR-138-5p
- hsa-miR-140-5p
- hsa-miR-143-3p
- hsa-miR-155-5p
- hsa-miR-15b-5p
- hsa-miR-17-5p
- hsa-miR-184
- hsa-miR-196b-5p
- hsa-miR-199a-3p
- hsa-miR-199a-5p
- hsa-miR-19a-3p
- hsa-miR-200b-3p
- hsa-miR-200c-3p
- hsa-miR-203a-3p
- hsa-miR-205-5p
- hsa-miR-206
- hsa-miR-21-5p
- hsa-miR-22-3p
- hsa-miR-296-5p
- hsa-miR-29b-3p
- hsa-miR-34a-5p
- hsa-miR-371b-3p
- hsa-miR-378a-3p
- hsa-miR-422a
- hsa-miR-429
- hsa-miR-4418
- hsa-miR-451a
- hsa-miR-4689
- hsa-miR-4719
- hsa-miR-4799-5p
- hsa-miR-494-3p
- hsa-miR-495-3p
- hsa-miR-509-5p
- hsa-miR-519c-3p
- hsa-miR-543
- hsa-miR-5681b
- hsa-miR-625-3p
- hsa-miR-668-3p
- hsa-miR-6807-3p
- hsa-miR-9-3p
- hsa-miR-935
- hsa-miR-942-3p

microRNA set: Angiogenesis
